Relations of Homo sapiens CTNNAL1 in MSigDB transcription factor motif sets, through Pathway Commons

CTNNAL1 has its expression controlled by BACH1; BACH2; CEBPB; CEBPG; FOXA2; FOXJ2; FOXL1; JUN; TBP.